mRNA dihydrouridine synthase activity
Xenopus tropicalis, Gene Ontology annotations

Catalysis of the reaction: mRNA-uracil + NAD(P)+ = mRNA-dihydrouridine + NAD(P)H+ + H+.

Identifier: GO:0106414
Parent terms: is a RNA dihydrouridine synthase activity
Aspect: molecular function
Evidence codes: IEA electronic annotation

Genes annotated directly (1):
- dus3l (dihydrouridine synthase 3-like): enables, IEA
